# Medication related adverse effects (Asthma/COPD) PULM MEDICATIO COMORB

Organism: Homo sapiens
Source: Enrichr library UK Biobank GWAS v1
Set type: genes mapped to variants associated with a trait
Resource: https://www.ukbiobank.ac.uk/tag/gwas/

Genes (15):
- ANKRD34C (ankyrin repeat domain 34C)
- BMP3 (bone morphogenetic protein 3)
- CDKN2B (cyclin dependent kinase inhibitor 2B)
- DIRC3 (disrupted in renal carcinoma 3)
- EXOC4 (exocyst complex component 4)
- FRK (fyn related Src family tyrosine kinase)
- HLA-DQB1 (major histocompatibility complex, class II, DQ beta 1)
- IGFBP3 (insulin like growth factor binding protein 3)
- METRNL (meteorin like, glial cell differentiation regulator)
- NPLOC4 (NPL4 homolog, ubiquitin recognition factor)
- SCGB1C1 (secretoglobin family 1C member 1)
- SLC24A3 (solute carrier family 24 member 3)
- SOX2 (SRY-box transcription factor 2)
- TPCN2 (two pore segment channel 2)
- WWP2 (WW domain containing E3 ubiquitin protein ligase 2)
